# histone pre-mRNA 3'end processing complex

Organism: Macaca mulatta
Source: Gene Ontology annotations
Aspect: cellular component
Evidence codes: IBA biological aspect of ancestor; IEA electronic annotation

A ribonucleoprotein that binds to specific sites in, and is required for cleavage of, the 3'-end of histone pre-mRNAs. The complex contains the U7 snRNP and additional proteins, including the stem-loop binding protein (SLBP) and the exonuclease 3'hExo/Eri-1.

Genes annotated directly (3):
- LSM11 (LSM11, U7 small nuclear RNA associated): part of, IEA
- SNRPB (small nuclear ribonucleoprotein polypeptides B and B1): part of, IEA
- SLBP (stem-loop histone mRNA binding protein): part of, IBA; IEA

Identifier: GO:0071204
Synonyms: histone 3'end pre-mRNA complex
Parent terms: is a nuclear protein-containing complex; is a ribonucleoprotein complex
